# 18548309

Organism: Sus scrofa
Source: miEAA, miRBase Pubmed precursor

microRNAs (18):
- ssc-mir-23a
- ssc-mir-130a
- ssc-mir-15a
- ssc-mir-145
- ssc-mir-15b
- ssc-mir-16-2
- ssc-mir-21
- ssc-mir-140
- ssc-mir-107
- ssc-mir-30b
- ssc-mir-221
- ssc-mir-24-1
- ssc-mir-17
- ssc-mir-16-1
- ssc-mir-199b
- ssc-mir-34a
- ssc-mir-185
- ssc-mir-210
